Gene list: PMC10603981__F2
Species: Homo sapiens
Database: Harmonizome dataset PFOCR Pathway Figure Associations 2024
Description: Necroptosis signaling pathways (Pathway Figure Optical Character Recognition, )
Study: PMC10603981
Link: https://pfocr.wikipathways.org/figures/PMC10603981__F2.html
Set type: pathway
Association: protein-pathway associations extracted from figures in published literature
Measurement: association by literature curation

Genes (10):
TLR3, RIPK1, FADD, RIPK3, MLKL, ZBP1, TRADD, PARP1, TRAF2, FAS
